# CNOT6L

Organism: Homo sapiens
Source: miEAA, NPInter mature

microRNAs (2):
- hsa-miR-106b-3p
- hsa-miR-186-3p
